# MYB (MYB proto-oncogene, transcription factor)

Organism: Homo sapiens
Source: RegNetwork

Targets (448):
ABCE1, ABHD15, ACE, ACOT7, ADA, ALDOA, ALOX5, AMIGO3, ANKRD13D, ANKRD17, ANPEP, ANXA6, APLP2, ARHGAP4, ASB14, ASPDH, ATAD1, ATP2B1, AUP1, BCL2, BCL2L1, BCL6, BCLAF1, BICRAL, BSCL2,
BTBD3, BTG2, BTRC, BUB1B, C1QBP, C20orf204, C6, C8orf82, CA7, CACNA1G, CARMN, CASP9, CBFA2T3, CBS, CCAR1, CCAR2, CCNA1, CCT3, CCT5, CD34, CD4, CD5, CDC34, CDC5L, CDC7,
CDK1, CDK9, CDKN3, CDO1, CEBPA, CEBPB, CEBPE, CELF2, CELF4, CENPF, CGB7, CHAT, CHD3, CIB2, CLEC4G, CLN5, CLNS1A, CLU, CNOT9, CNTN1, CNTNAP4, COL1A1, COL1A2, CREBBP, CRTC2,
CSF1, CSF3R, CSNK1D, CSNK2A1, CSRP1, CTSG, CTSH, CTSO, CXorf65, DAP3, DCAF15, DCLK2, DDIT3, DEK, DHRS2, DHX58, DIPK2A, DKC1, DMTN, DND1, DPY19L4, DUS2, DYNC1LI2, E2F7, EBNA1BP2,
EED, EEF1B2, EEF2, EGFR, EGR1, EIF2S1, ELANE, ELK1, EMC8, EMG1, EP300, EPCAM, ERBB2, ERI3, ERLEC1, ESRRG, EXO1, EZH2, F3, FAF2, FAM163B, FAM216A, FAS, FBXL19, FBXO24,
FBXW2, FBXW5, FBXW7, FCAR, FGF13, FGF2, FLOT2, FOXP1, FZD7, G3BP1, GABARAP, GAGE4, GANAB, GAP43, GART, GATA1, GATA2, GATA3, GMPR2, GOLM2, GOT1, GRK5, GSG1L, GSTM1, GTF2H3,
HAT1, HHEX, HHLA1, HIPK2, HMGB1, HMGB2, HMMR, HMX2, HNRNPF, HNRNPR, HOXC5, HOXC6, HRH1, HSPA4, HSPA9, HSPD1, HYCC1, ICAM1, IDH3G, IFT70A, IGF1, IGF1R, IGFBP5, IL15, IL7,
ITGA10, ITGB3, ITPKA, KATNBL1, KCNH4, KCNH8, KCNJ3, KCNMA1, KCNMB1, KLF1, KLHL21, KLHL7-DT, KNTC1, KRT25, KRTCAP2, LCAT, LCK, LHB, LHX9, LINC00307, LINC00964, LINC01114, LINC01124, LINC01126, LINC01551,
LINC01792, LMO2, LOC100506100, LOC284933, LOC400940, LOC646903, LOXL3, LRATD1, LRRC24, LRRC4, LRRTM1, LTBP4, MAD2L1, MAF, MAPK1, MAT2A, MBD3, MCAM, MCFD2, MCM3, MCM7, MEOX2, MINDY1, MIR1225, MIR125B1,
MIR196B, MIR3939, MIR4423, MIR4726, MIR550A1, MIR615, MIR671, MIR9-2HG, MIR937, MIR939, MNDA, MPO, MRPL18, MRPL19, MRPL3, MRPL38, MTCH2, MYB, MYBBP1A, MYC, MZF1, NAB2, NAE1, NEBL, NFYC,
NIP7, NKX2-4, NKX6-2, NLK, NME1, NME2, NMU, NOL3, NOLC1, NPM1, NPR2, NPRL2, NR2F2, NR3C1, NRAS, NSL1, NTRK1, NUCLEOLIN, NUDT18, NUDT6, ODC1, ODF2, ONECUT2, OST4, PA2G4,
PAGE1, PAICS, PARP1, PAX5, PAX8-AS1, PCDHGA12, PCDHGB8P, PCNA, PDCD4, PDE4DIP, PFN2, PHC1, PHF23, PIK3AP1, PLA2G6, PLXNB3, PMEL, PML, POC1A, POLA2, POLR1G, PPP1R7, PPP5D1P, PRDM16-DT, PRKCE,
PROCA1, PRRC2A, PRTG, PSAT1, PSG1, PSMD14, PSME2, PTCRA, PTGIR, PTGS1, PTGS2, PTH1R, PTPA, PTPRC, PTRH1, PUM3, RABGAP1L, RAD51, RAG2, RANBP1, RAPGEF2, RAPSN, RBBP4, RBL1, RBMX,
RERE, RETREG2, RHBDD2, RIN1, RNF144A, ROMO1, RPL10A, RPL35, RPL6, RPS10, RPS8, RTL1, RUNX1, S100A9, SACK1G, SCARNA11, SCHIP1, SCRIB, SCX, SEC61A2, SEC62, SENP1, SESN3, SF3A1, SFMBT1,
SGSM2, SH2D3C, SIM2, SIX3, SKP1P2, SKP2, SLC25A21, SLC35F1, SLC39A14, SLC3A2, SMC4, SND1, SNORA38, SNORD37, SNORD38A, SNORD38B, SNORD46, SNORD55, SNRPB, SNRPC, SNRPE, SNRPF, SNRPG, SOCS2, SOX8,
SP1, SP3, SPIB, SPINT2, SPRYD7, SSRP1, STARD8, TAF4B, TAF9, TAP1, TASP1, TBP, TBXAS1, TCN2, TERF1, TERF2, TF, TFAM, TGFBRAP1, TK1, TMEM256, TMEM256-PLSCR3, TMEM97, TMUB1, TMX2,
TNFRSF10A, TNFRSF10B, TOB1, TOB1-AS1, TOP2A, TOR1AIP1, TRAP1, TRAPPC8, TREX2, TRHR, TRIM10, TRIM27, TRIM29, TRPC1, TSC22D3, TSEN15, TTF2, TTLL11, TXNDC5, UBE2I, UBFD1, UCHL1, UGT1A8, UGT1A9, UNCX,
UTP4, VAV1, VIM, WARS1, WARS2, WAS, WASF1, WDHD1, WDR24, WDR45B, WDR48, WNT6, WT1, WT1-AS, YPEL1, ZBTB16, ZBTB44, ZFHX3, ZFPM2, ZNF281, ZNF362, ZNF503-AS1, ZNF800
